GO term: chaperone-mediated protein complex assembly
Species: Xenopus tropicalis
Database: Gene Ontology annotations
Description: The aggregation, arrangement and bonding together of a set of components to form a protein complex, mediated by chaperone molecules that do not form part of the finished complex.
Identifier: GO:0051131
Synonyms: cellular chaperone-mediated protein complex assembly; protein complex assembly, multichaperone pathway
Parent terms: is a protein-containing complex assembly
Aspect: biological process
Evidence codes: IBA biological aspect of ancestor; IEA electronic annotation; ISS sequence or structural similarity

Genes annotated directly (6):
- bbs10 (Bardet-Biedl syndrome 10): acts upstream of or within, IEA | involved in, IBA
- bbs12 (Bardet-Biedl syndrome 12): acts upstream of or within, IEA | involved in, IBA
- lonp1 (lon peptidase 1, mitochondrial): acts upstream of or within, IEA
- psmg1 (proteasome (prosome, macropain) assembly chaperone 1): acts upstream of or within, ISS (has output proteasome core complex)
- psmg2 (proteasome (prosome, macropain) assembly chaperone 2): acts upstream of or within, ISS (has output proteasome core complex)
- tmem35a (transmembrane protein 35A): acts upstream of or within, ISS | involved in, IBA

Genes annotated directly: involved in, IBA (4):
- mkks (MKKS centrosomal shuttling protein)
- pfdn6 (prefoldin subunit 6)
- ptges3 (prostaglandin E synthase 3)
- ptges3l (prostaglandin E synthase 3 like)
